Nakaseomyces glabratus: curated Gene Ontology annotations
Source: UniProt-GOA
Evidence codes: EXP inferred from experiment; IDA direct assay; IMP mutant phenotype; ISS sequence or structural similarity; ND no data

alpha,alpha-trehalase activity (molecular function, GO:0004555)
- ATH1 (Periplasmic/secreted acid trehalase ATH1): enables, IDA (part of carbon utilization) PMID:26411890; enables, IMP (part of carbon utilization) PMID:33146242

molecular_function (molecular function, GO:0003674)
- LIF1: enables, ND
- CAGL0K06380g (Uncharacterized protein): enables, ND

cellular_component (cellular component, GO:0005575)
- LIF1: is active in, ND
- CAGL0K06380g: is active in, ND

extracellular region (cellular component, GO:0005576)
- ATH1: located in, IDA PMID:26411890; located in, EXP PMID:33146242

membrane (cellular component, GO:0016020)
- ATH1: located in, ISS

periplasmic space (cellular component, GO:0042597)
- ATH1: located in, IDA PMID:33146242; located in, IDA PMID:26411890

biological_process (biological process, GO:0008150)
- LIF1: involved in, ND
- CAGL0K06380g: involved in, ND

carbon utilization (biological process, GO:0015976)
- ATH1: involved in, IDA PMID:26411890; involved in, IMP PMID:33146242

trehalose catabolic process (biological process, GO:0005993)
- ATH1: involved in, IDA PMID:26411890; involved in, IDA PMID:33146242
